SP1 (part 4 of 4)
Homo sapiens, Harmonizome dataset ENCODE Transcription Factor Targets

Sp1 transcription factor. The protein encoded by this gene is a zinc finger transcription factor that binds to GC-rich motifs of many promoters. The encoded protein is involved in many cellular processes, including cell differentiation, cell growth, apoptosis, immune responses, response to DNA damage, and chromatin remodeling. Post-translational modifications such as phosphorylation, acetylation, glycosylation, and proteolytic processing significantly affect the activity of this protein, which can be an activator or a repressor. Three transcript variants encoding different isoforms have been found for this gene. [provided by RefSeq, Nov 2014] (NCBI Entrez Gene Database, 6667)

Link: http://www.ncbi.nlm.nih.gov/gene/6667
Set type: transcription factor
Association: target gene-transcription factor associations by binding of transcription factor near transcription start site of gene
Measurement: transcription factor DNA-binding by ChIP-seq

Genes, continued:
CTDNEP1, KDM3B, PLOD2, KLHL27, NUS1, RBM6, ATP6V1H, HERC4, ANKAR, GJD3, COX19, EIF2S2, SLC25A10, GOLGA6L10, NOP16, FIG4, ALG3, ASB1, BACC1, IPMK, NUDT4B, IDH1, KIFBP, CDHR2, MYO19,
GFOD1, HIVEP3, NOLC1, CANT1, HOMEZ, FBXL13, GBA2, MAP1LC3C, LOC440700, SLC6A12, MVK, C8G, COXFA4L3, PDK3, PLEKHA5, PRDM7, SASS6, CDC20, IGFBP5, PEX7, ADAR, IDH2, RABGEF1, HSP90AA1, NBR2,
PDIK1L, KCNAB2, MRPS18C, C6orf62, CXCL3, NLRC4, PIK3R2, LRRC73, CD52, ERVMER34-1, FBXO44, CD58, ITGB8, RPS6KA3, FLOT2, PRKAR2A, APOBEC3C, DYNC1H1, LONP2, C1orf50, KLHL21, ADCY4, AKAP8, BNIP3, FOS,
HIF1A-AS2, ALG9, KCNJ11, NUBPL, H2BC15, EXOSC7, PLA2G10, COL18A1-AS1, PLAAT4, DZIP3, SMARCE1, ALDH16A1, LYNX1, FRAT1, GTPBP3, CCDC183, MT1L, PTPN14, LUZP1, LOC100507194, GTPBP8, PCTP, SERPINA11, ELAVL3, CPSF1,
CREB3, IQCC, PROC, NEK10, FAM90A1, MYH7, LOC728554, CAV2, SLC25A25, LOC439994, ARPIN, MXD3, AMFR, ACOX2, LRSAM1, HMOX1, PDLIM2, PTER, LINC01465, DHX57, KIF16B, MIR2110, SLC3A2, SLX4IP, TMEM132E-DT,
POLH, DNAAF1, ERCC6L2, ITGA4, LTBP2, RAB30, PPP1R12B, CCL4, CEBPG, PTGES2, RACGAP1, LPP, CACNB3, GNPNAT1, NRAD1, EFTUD2, GEMIN6, RPS6KA5, NAT14, MIR210, AP5Z1, RFC1, SCAF4, ATP10D, NIBAN1,
KDM4C, C17orf75, INPPL1, LIN28B, PDE4A, MIR629, BRCA2, NF1, MAVS, MAOA, PPIAL4A, CPEB4, CFAP126, ESS2, NUP210L, CILK1, COA3, SEC24C, FBXO17, SLITRK6, PSIP1, MIR10A, GBP5, COMMD4, AZIN1,
SLC25A32, ACAP1, RBP5, NPL, PLSCR3, LOC728743, DNAJC27, MAB21L2, CLTCL1, MGAT4A, CIB2, ARB2A, DDX42, CDCA8, HIP1R, DEPDC4, CLCN7, LYRM2, LPCAT3, RHOU, HSD17B10, DCPH1, DVL2, GEMIN8P4, SPRING1,
SETD2, PSPH, PDE3A, ANAPC4, BIN3, MRPS25, LNX2, HOXA11, PAXBP1, KLF2, SLC35E2B, MIR4741, CROCCP3, GABARAPL1, CDC42SE1, MIR4784, H2AC20, NLRP1, SLC25A46, DDHD2, CRTAP, MIR4472-2, CGB2, CCNJL, SLC6A16,
SDK1, KNL1, COX6B1, LAPTM4A, PPP1R14A, DHRS4-AS1, COPG1, CSH2, PURA, ATAD3B, IFT140, MIR647, HARS2, PDGFB, MAPK7, DCAF10, AP1G2, RBBP9, PHIP, CDRT15P3, COASY, RPS7, GRPEL1, SEC62, DNAJB12,
MXRA8, LINC00862, ARHGAP21, DPYD, ANXA11, LOC338963, RPA2, LOC401463, DCLRE1B, GAR1, KLK11, MTRNR2L1, MICU3, MIR3158-1, OGFRL1, MAP2K6, RGS2, PKD2L2, GCKR, PGAM1, AXDND1, NIPSNAP2, ARHGAP22, LSMEM1, C5,
DBIL5P, KIF24, RPLP0, DUX4L7, PHF20L1, LRATD2, SCARNA27, RSPH14, FKBP9, SLC35E1, GCN1, NEIL2, FOXD2, RBM27, ARID5B, HSD11B1L, FBXO25, PELI3, PYROXD2, KDELR1, C17orf58, ATF3, MIR375, PITX1, MTFR2,
TAFA4, GART, CUEDC2, NAE1, PLEKHJ1, FIGN, DNAH14, SAR1A, SERTAD1, GHITM, EIF3B, APOA1, ADRB1, ORAI3, SEC61B, LYRM7, COL27A1, HSD17B2, C8A, NR1I3, CDK4, RAB18, AVPI1, SELENOH, INO80,
ODF2L, RETREG2, PXN, BTBD8, ARFRP1, N4BP2L2, CYP3A5, SLC39A5, CMC2, NUBP2, R3HDM1, FMO4, MIR4442, ANKEF1, HIPK1, MED23, LINC00111, ACAA1, FZD2, RADX, CEP152, LCK, CD200R1, LINC01600, SCARA5,
SLC25A6, C18ORF21, SACK1D, CPSF6, RAB23, IFT27, DHRS7, ERC2, APOBEC3F, SLC2A13, MIR3131, BTN3A1, S1PR2, SLC6A14, CYP4F11, MRPL22, WASHC2A, AKR1B10, PRELID3A, ALCAM, HOOK3, CCAR2, MTRNR2L2, DPCD, RWDD4,
E2F7, SMC5, GPATCH2L, POLR1E, KCTD8, CPD, LRP1, COMMD8, HTT, EIF4G2, LCOR, BMPR2, MIR3689E, CDK5R2, NEDD8-MDP1, ATXN1L, CDC37, DPH3, LYSMD3, FSTL5, MIR7-3HG, FBXO36, KDM4B, EFCAB11, CCL27,
QARS, BKGD, OSGEPL1, BIRC3, MTMR9, AKAP13, COQ5, G6PC3, PLCB4, PRTG, NFKBIA, RBM23, ATRIP, CCL16, FBXL19-AS1, MOB3C, MIR4453HG, DNAAF19, LINC00265, ARHGAP19-SLIT1, ANKRD37, GTF2H1, MTX1, BEX2, PPP1R3B,
WDCP, MTCL1, FOXA3, NRDC, NACA2, CEBPA, FXN, ANKRD33B, MACROD2, BLOC1S1-RDH5, ASPA, SLC25A15, NCSTN, GTF2H2C, HOXB5, NARS1, BCLAF1, LGALS9, GMPS, DOLK, PHKA2, GCC2, QSOX1, DPH6, DACH2,
EMP3, PPP1R13B, PLEKHF2, RRP1B, ARID5A, MITD1, LINC00239, IRAG1-AS1, MEGF8, ESCO2, IL22RA2, BRD9, PHRF1, NUDC, POLR2J, MBLAC2, MADD, TMT1A, METTL18, SDHAP2, P4HA1, HOXB2, ASB5, LRRC14B, RNF207,
CENPS, GIT1, COL4A6, EIF3A, MTHFS, RAD18, PAX6-AS1, RTF1, EAF2, MRPL9, MIR4470, SIRT1, CPPED1, DISP1, LRRC37A3, CXorf58, FAM76B, KLKP1, CFAP46, ANKRD65, RIMOC1, GADD45G, PAQR4, CCDC170, H2BC21,
HACL1, RAB12, GIPC1, GORASP1, SETBP1, DDB2, IL40, DHRS11, POLR3K, ATP5MF-PTCD1, APOC4, NUP188, C19orf47, DAGLA, MIR936, RAB17, IQCN, MVP, RING1, LRRC75B, PROZ, BTBD1, NAIP, COL4A4, SLITRK1,
NDUFAF4, RNF128, H4C12, MIR3667HG, KRTAP12-4, SLC35A2, PGM5, SLC35E4, NUDT3, GNA11, MITF, FCGR2A, SETX, RPS6KC1, CARM1, CSTF1, CAMSAP2, MAP2K5, NRM, MACROD1, MAP1B, SPEN-AS1, ASAP2, RSPH4A, COL1A1,
CEP57L1, MRPL16, NIPAL2, CYRIB, MSL3B, UTP25, OSBPL6, DNPH1, GFM1, PDGFC, ACTL10, BST2, CCDC85C, IP6K2, IFRD2, MPC2, COA5, GSTP1, IL23R, GCFC2, GKAP1, LINC01148, DMXL2, NDST2, SDHAP1,
LOC285074, MB, LOC283194, SLC25A45, CD37, MLKL, BMPR1B, CERS5, EPC1, KDSR, CCND3, NEXN, LPGAT1, CCDC69, CCDC157, FUNDC2, CLIP4, CSNK1G3, ASAP3, C8orf82, ATAD1, DNM1P41, NLRP14, RNF152, OXR1,
CABLES2, RPS5, ADAMTS6, ABHD8, AMDHD2, NUDT5, H2BC11, ABCB4, MIR3680-1, SLC2A6, DUSP19, ENTPD5, HELLS, MIR4426, PCMTD1, GREB1, POLDIP2, HDAC5, FLJ13224, SETD1B, DNAJB3P, CHST6, ALDH6A1, SLC35F4, SLC35G2,
MNS1, P4HB, ECI2, ATP6V1A, AGRN, BRIX1, NUP62, MED4, METTL16, MIR3158-2, ATG3, ATP5F1C, CCDC117, CTU2, PTEN, CATSPERG, SLCO4C1, IGFALS, CNOT6, GSTT1, PSMB5, DDR2, HRCT1, FAH, NEK6,
ORM1, RARB, GOLPH3L, AP2M1, DSCR9, CSNK2A2, CLU, LOC389705, CRH, RAP2B, FBXL9P, CCDC34, PCDH10, C1RL-AS1, MIR3188, FAM161A, IMPA2, PLIN5, RPL34, PPOX, GGT7, MAP2K7, PSENEN, PUS7L, DNAJC7,
KIAA1191, DRC2, DSC2, RRP15, FAM32A, MIR3940, GPC2, KAZALD1, ADPRS, MTIF3, F12, LINC00473, RGS16, AFF3, PEX10, DPF2, PCCA, CENPU, PAPLN, SLC51A, C3orf62, MAFA, CENPC, RPL5, SERPINB1,
COX7A2L, HNF1B, MIR4690, CBY3, ARHGEF19, ARHGEF17, A1CF, LOC256880, KATNA1, MGST2, MATN3, EOLA2, ODC1, C10orf62, SLC25A35, ANGPTL4, CD72, RBL1, HMGA2, GPHRB, ARHGEF26, ADSS1, DKKL1, SLC17A5, PLA2G12B,
RFC2, MS4A15, RNF187, ENPP2, SLC20A1, LINC00240, PTDSS1, RPIA, RPS23, KIF6, LOC100506844, PSMD6, C9orf72, IFI30, CLYBL, TSLIG2, ASB7, SLC2A4RG, NAA60, CELSR3, GK, MIR193B, SCRIB, CLCN3, PDZD7,
KCNQ1OT1, TASOR2, PSMB6, RPLP2, IRF8, PIGU, MIR3649, LRFN3, RSPH9, MAML1, AKAP12, SLC25A20, PSMD10, ANKRD11, LOC654342, LRRC42, IPO9, DCLRE1C, EXOC3L4, NOL4L, PPP6R1, MIR4449, CRYM, MGRN1, ARMC5,
CHMP5, CSRNP1, NAA10, SLC5A2, FAM114A2, PAX2, CRLS1, DNASE1L1, RRM2B, REEP5, MYEOV, COBLL1, RBM45, PLCB3, ATP2C1, ATG2A, CCL2, MIR4645, PRR20E, ANXA4, AP2A2, HINFP, IGSF8, HACD3, FAM168A,
DTNB, HNRNPH1, ARHGAP27, NFE2L1, NME4, GAA, MIR130A, RNASEH1, AIG1, LENG8, ATOSA, RLIG1, DLL3, MRPS26, REXO2, OTUD3, PHF20, MIEN1, PACS1, FAM133A, RASSF1, PSMA6, NIBAN2, PAH, SH3TC1,
LOXL3, PXYLP1, RBBP8NL, C4orf36, FTO, AP4S1, RNF24, CSRP3, NME1-NME2, HTR7, EXOC7, RNF213, NDUFB10, ADPRH, FBN3, BMP2K, HTR1B, CCNG1, PPDPF, NIPAL4, ACOT2, ATP1B1, RAP1GAP, CHCHD10, RPS21,
MIR548C, CCDC191, SLC15A4, SIDT2, COL4A5, MAP4K1, GYPA, EIF4B, NME6, MIR4692, EPC2, CLDND1, ACSL3, LOC100288181, ARHGEF2, LZTS2, RCOR1, PRMT3, LONRF3, CCDC167, EIF1AY, NCOA7, CIMIP2C, MLLT1, IRF2BP1,
BSCL2, SALL1, NUP54, MIR30B, MIRLET7BHG, FMNL1, PTPMT1, BLOC1S3, CECR7, ACP6, DDX11L1, RBM39, MED30, RAB1A, NUP210, CHRNA5, CYBC1, TWNK, LOC100287042, INO80E, MYL6, C2CD4D, NUP153, BCL2L11, DBR1,
PPARGC1B, SIN3A, KIF15, PEX11B, GTF3C6, LRRC57, FANCD2, MIMS2, DHX36, GABARAPL2, FKBP7, SETMAR, MYRIP, CCT6B, ELANE, LOC399715, CDK9, RPS15, LINS1, MIR130B, PSMB10, CAPZB, PLIN3, SMAP2, CDK5RAP1,
ATRN, CHP1, PON1, MIR181D, DHX40, SMARCA1, ALDH1A1, CEP76, GANAB, F10, IFT81, CEACAM3, MIRLET7E, MTTP, SMAD2, RGS14, CRYBG1, GDE1, LRRC24, ACO2, SDHAP3, HCN3, KIF2A, RPL41, CPNE1,
GJB1, SERPINB8, LRFN5, LMNA, AADAT, NHERF1, FAM66B, LOC154761, ARV1, BTBD7, PTP4A1, AGFG2, FSAF1, CUEDC1, DHDDS, ITGB4, ING2, PPP1R15A, CLASRP, SEC24B, KLK6, CCND1, CBLB, INSM2, RLN1,
PAF1, COMMD3, GPD1L, PPARD, DNAI1, ATP2C2, PABPC1L, MIR4754, PES1, SELENBP1, HOXB4, MIR3180-1, ENY2, CCDC150, NTRK1, FOXD1, PHLDA1, LILRA4, LINC02381, BIN1, RDM1, CDC25C, SLC35B4, ANKRD36B, MED16,
MIR2277, IMPDH2, NGEF, OTX1, IGDCC4, SGCD, JHY, CAPNS1, POFUT2, TEX55, ADPRM, NOXA1, WDR97, MEP1A, MRM1, MAFK, DDX10, SPACA9, TASL, LOC644656, CYP4F12, MAPRE1, BRK1, SLC9A8, NUDT7,
HNRNPR, CDC42, MESP1, NIT2, LMBR1L, ARL15, CAPN1, LY6K, CMTM7, GOLPH3, RARS1, GTF2IRD2, PCDH8, MC1R, MLLT10, LMO4, MAGED4, CAMSAP1, INSC, PRR29, BARHL2, PEG3, FGFR4, CD68, KIAA1143,
MPHOSPH10, CXXC1, MARVELD2, DDX51, NRCAM, LOC100507346, IMPA1, ABCA15P, HSPB6, KLF9, PARD6A, FGFRL1, ANKRD20A11P, GATD1, MIR663B, FBXO16, FAM218A, RPL7, PIGB, PAFAH2, CDKN2AIP, H4C5, GLIS3, FADS2, HOXA10-HOXA9,
IQSEC1, NR5A2, KIAA0586, CKMT1A, IL17B, CDC123, CTDSPL, PLEKHG1, NKIRAS1, RBM18, MIR92A1, CACYBP, PDPK1, IL6ST, KDELR2, RMDN3, MICOS10, KLHDC2, SKA1, MAP2K4, BEND6, LARS2, MON2, FXYD1, ANGEL2,
MIR4488, NOP2, IKZF2, AK4, MRPS21, ATP6V1F, CDC27, AFF4, P3H4, LGALS8-AS1, NDUFV3, MAP4K4, CLDND2, KLHDC9, CALM3, CFL1, HES6, DDX46, DVL3, ANP32B, RPS6KB2, FGFR1OP2, RBPMS, HOOK2, BCL11A,
PLEKHB2, MATCAP2, KDF1, ASH1L, KDM7A, SHC3, ATP9A, GON7, FABP3, EFNA3, FLJ30679, TENT4A, ADAD2, PARS2, TENT5B, GMEB2, HDIP1, ENPP7, KLC2, SGF29, MTRF1L, UQCC4, NDUFS2, LINC03124, NFE2L3,
DLEU1, ADAMTS9-AS2, ADO, RAB7A, NOG, MROH6, DUSP3, IGFBP1, SLC2A5, CEP192, IFI27L1, PDZD11, PALM2AKAP2, ACTG1, BANF1, ATP6V1D, SMDT1, HEXA-AS1, KIF27, ORMDL1, CTBP2, HNRNPM, MSH6, RBM10, F3,
SASH1, SEMA6C, PRPF38A, GSTO2, PEX39, FAM50B, CDKN1B, EIF2AK1, CDK19, LMBR1, CDC34, CLEC16A, ANKFY1, PSMC2, RPTOR, GEMIN2, ITGB7, BRCA1, PCDHAC2, EIF4A3, MORN5, GALNS, COG2, PDF, ETV1,
LOC283683, GLRX2, KCMF1, SLC38A5, BZW1, GTF2IRD1, RHBDF2, MIR3945, BLCAP, RIC8B, LOC100652770, LOC646903, LOC100134868, MUL1, RBMX2, MAD2L2, ANXA8L1, GPN3, RPS26, CFAP20, DAPK1, PGM2L1, ATP5F1B, SGMS1, DMRT2,
FASTKD5, CELF6, HSPBP1, RIPK2, RUNDC3B, CACNB1, PRPH, PLEKHA7, CYCS, MEX3B, MKKS, LINC00313, RASL11B, MIR4530, NAMPT, FBXO11, CARD6, PPIAL4E, ARSA, NDUFS3, SCRN1, LOC100499484, MIR4764, NUDT1, PDLIM5,
S1PR3, AQP5, LYPLA1, BIK, FIGNL1, PLAGL2, PTPRG, ARMC6, REXO1L1P, PDLIM1, PPWD1, AHNAK2, ERBIN, PIDD1, GPC6, PRMT7, GTF3C1, NEDD8, ECHDC2, HIGD2B, BBS12, FRG1BP, FAM174A, PSMD7, BNC1,
RFX7, PRDM4, MTM1, CCDC61, EZH1, CD24, MIR365A, CRISPLD2, ETAA1, COQ8A, PRR20D, LMAN1, MTMR6, PGS1, PNP, NUDT8, MRPL18, CDK8, CCNA2, RSRC1, ALDH1L1, MOGAT1, ATP2A3, CEP295, HSPB2,
SLC75A1, RETREG3, COA6, HMBOX1, CT45A2, RNF141, SIRT4, FAM27B, CENPM, PPM1F, PGM5P2, LSM10, ETV6, DCTN5, HCST, MEAF6, EGFR, BCKDHA, FBXO46, ITPKC, BRD8, LOC100506469, MTERF3, PPM1J, MROH1,
AGTRAP, HIBCH, MPP1, MGC16275, NRP2, CYP51A1, POMT2, SLC17A1, COL9A2, CAPN15, AZI2, CXXC5, PHC1, ERCC3, MAP3K5, MYB, EID2B, NQO1, ARHGEF25, RIOK2, GSTA2, OTUB2, RP2, MIR3199-2, MTFMT,
DUS1L, C10orf90, DNM1L, GNL2, GH2, BICDL1, CFAP210, CCDC171, DMRTA1, HMGB3, ECE1, CTNND2, ILKAP, NOPCHAP1, ERO1A, POU2F3, CPZ, PLGLB1, PLAC9, OCIAD2, PEMT, BAG2, FAF2, OCA2, PPIG,
BCL9, PPP4R2, BAZ2A, FBXW8, SLC39A6, IGSF11, NKX3-1, FKBP1A, LRRC71, HEMK1, ATP1B3, PPIL6, SMC1B, PHF5A, CALB1, AEN, FAM226A, RIPOR3, FAM86HP, FDXACB1, ASCC3, CSRP1, CCDC47, PHACTR4, RUFY2,
MKI67, EPHA7, HSPH1, SFT2D2, GTF2IRD2B, GTF2E1, NAALAD2, ADAM10, OPA3, RFK, ACP1, PCCB, AKAP8L, IL6R, MISP, LOC728739, SCO1, BRIP1, DIS3L2, KCNMB4, KYAT1, PAFAH1B2, ALKBH6, CKMT1B, MIR4708,
APOL2, ATPAF1, DOCK5, CAT, CCDC6, CYP4F3, SASH3, GMFB, LOC729603, PIR-FIGF, MMAA, CMC4, MIR3185, SCARA3, SINHCAF, GPC4, GORASP2, KDM1A, PPP1R16B, ARMC8, CSNK1E, PPP1R3C, COPS9, MRPL58, DUX4L3,
NR2F2, CPT1C, APOC2, RPSA, AKIP1, INAVA, ERBB3, FAM138E, RPS27L, MVD, LOC100505912, ABCC5, RASGEF1A, ARRB1, E2F1, RAD51AP1, CCR8, HBS1L, SCPEP1, MFN1, PHF21A, H2BP1, DPP7, RNASEK, NAPRT,
DOT1L, ERP29, C5orf22, PHF13, EOGT, ATP6V0E2, PAPPA, DNMT1, HBEGF, CFLAR-AS1, FATE1, RMND5B, MYH9, BCRP3, LRTM3, AAMP, C1GALT1, LCN2, SH3GL2, LRRC28, ELL2, APOM, ERC1, ENOX2, PARP9,
IPPK, RIDA, INPP5A, MTRR, DCAF8, DKC1, SERPINA12, FHIP1A, LIMS3, CCS, MIGA1, PCBP4, N4BP1, APAF1, BBS2, LINGO1, SCAMP5, POU2AF1, IFFO2, IST1, MTPN, CFAP69, PLSCR1, CHEK1, CARNS1,
LRTOMT, LINC00173, DOK2, PSMA5, SLU7, MYBPH, BCL2L15, RTEL1, CGGBP1, PI4KAP1, SLC8A2, DDX3Y, JKAMP, RHOF, LOC100294362, MTAP, NSMAF, FBXO33, CDPF1, DDTL, EPN3, SDC4, CDKL2, CNBP, LPAR5,
TNFRSF10A-DT, EEF2K, HNRNPUL1, ETV5, MYOF, PLXNB2, FKBP1B, CYFIP1, RNF103, PDLIM7, PIGV, INSYN2B, HAP1, SGCZ, NOL10, FUT4, MIR129-2, MIR4647, CENPK, GLI4, RBM11, DOK4, PCYT1A, SDHAF2, SERTAD3,
GCHFR, NAT16, DNAJC18, RNASE2CP, AICDA, COPB1, CEP83, DYNLRB1, MDH2, GTF3C4, ICMT, CHST15, HCFC2, EIF4E1B, AAAS, MND1, CAPN6, PRKAG2, GRHL2, CT45A3, CENPQ, ANKS3, BOLA2B, PHLDA3, CHAC1,
MIR4750, PVRIG, FZD4, BDH2, LOC100630923, H2AC16, KHNYN, ETNK1, SLC7A1, S100A4, ASB9, SACK1H, PAIP2, CCNI, RAB39B, REEP6, LIMD2, DBF4, PDPR, ELAVL2, EPB41, KATNBL1, SCARNA17, DUSP1, IMPDH1,
LRIF1, ETFRF1, CAGE1, PNPLA1, PEX3, FAM151B, FOXJ2, GSDME, ATXN7L3, LY9, DFFA, SMARCAL1, NR6A1, IL17RA, CENPI, RAB11FIP2, LFNG, IRAK2, HMMR, RELL1, CALB2, DIPK1B, KIT, NAALADL1, GATAD2B,
ATRAID, FAM174B, SFTPC, SALL2, LY86, LOC100505549, SELENOF, RELA, GDAP1L1, SF3B4, EIF4EBP3, MIR3165, IL12B, MRPL24, DNMT3B, PLP2, RNF144A, BORCS8-MEF2B, PRAC1, CCN2, CCDC198, MRPL41, LACTB, IFT38, DAPK3,
KIAA1328, DISP3, CHKA, PRKAR1B, GPN1, CSE1L, CEP68, MTPAP, CALM1, LSS, NELFA, EIF4A2, MAD2L1BP, LENG1, MAPKAPK3, MIA3, ISOC2, L1TD1, DIXDC1, GIPR, GOLGA8IP, PIK3R4, IFTAP, PGPEP1, FAM201A,
LAPTM4B, PSMA7, PSG6, PTH2, HSD17B4, AP1G1, RBBP4, ANGPT1, RBM15, MPRIP, CAMKV, PLAUR, DUX4L4, MYO1C, BIVM, DZIP1L, ZBED8L, MAFG-AS1, RSU1, NEURL1, ABCC1, LONP1, LGALS9B, C20orf96, CMAS,
PLCL2, PSME3IP1, COG8, PALB2, IPO7, KCNC3, PSD, PGF, LBR, RBBP5, H2BC7, EIF3M, RPL36A, RBM5, ODAM, CENPP, PPIL4, MRE11, MIPEP, PURB, CABIN1, PRRG4, LPAR2, MIR4479, ACTN1,
CS, DDX21, IER5, SCAP, MAMSTR, PLXNB1, RAB3A, FMC1, ERI2, RPP14, DCUN1D3, LINC00574, CFD, HMGN4, HEBP1, NSUN5, GTPBP2, DCK, FOXD4L6, SLC4A10, PELI1, ARHGEF12, BCAT1, RPL26L1, SLC13A4,
CDS2, MARK3, SACK1G, C2orf15, ADAM9, MIR1225, IGF1, EIF1B, CTTNBP2NL, CDC40, HNRNPK, DYNC2H1, EGLN3, ACSL5, NFATC3, ZNG1A, KICS2, RAB11FIP1, POLR2B, OTULIN, SLC35D1, BMS1, HNRNPL, MIR4683, CRACR2A,
NEUROD1, MOGAT2, BOP1, KCTD20, LOC113230, ELK1, NAP1L5, KRT19, NDUFS8, MRPL47, CDK13, ASNS, CTDSP2, SCARNA13, COX16, PEX5, C8orf76, CCNB2, PMFBP1, PTGDR2, SEC24A, NOVA1, NUCKS1, KPNA3, RNASE2,
BEND4, ANXA6, MIR4737, CCDC159, RSRC2, MIR4687, MANBA, DPY19L2, JMJD6, ARFIP1, KIF20B, RASSF4, DMXL1, INSIG2, MFAP3, IREB2, CXCR3, LRR1, EIF3E, SNU13, ARPC5, RPL35, MIX23, NR1D2, IFIT1,
DGUOK, MFAP3L, CES2, DNAAF8, BRD7, RTEL1-TNFRSF6B, SAPCD2, PDCD4, NDUFB8, MAP2K2, ACADSB, EPOP, TCIM, MIR3616, SELENOI, LYSMD1, KLHL18, LOC100505782, SARS1, LOC100287036, DUSP16, LNPK, DENND1A, LEPR, IKBKG,
RNF103-CHMP3, NUBP1, METTL14, JMJD1C, MAP10, ARHGAP33, CASD1, PSMC5, RABL2B, RBBP7, ARMCX5-GPRASP2, NFIB, SLC1A5, LIPA, MIR3191, NAXE, KCTD13, FAM226B, FLJ22184, ESRRA, BAZ1A, SLC27A3, SLC71A1, IGSF9B, GTF3C3,
CALR3, ARMH3, NMRK2, NBEA, DNAAF2, MYD88, LASP1, MIR1286, RAP2A, ARL8B, ADAM15, MIR320A, PDK2, LOC100505658, MIR1908, PTPN22, NRG2, DMPK, GHRL, MED22, ACER2, MED6, LRRC4C, MRPS31, CHAMP1,
BSG, RABL2A, MTMR3, H1-10-AS1, LIMS1, GOLGA8F, ATP9B, GPALPP1, PMM2, MIR3178, DEPTOR, CDC45, LOC220729, LINC02716, MAZ, CCL5, MTRNR2L10, PLIN2, DNAJC8, AKR1E2, EME1, FAM66D, CDT1, PGGT1B, LOC606724,
PPFIA3, RALGAPA1, GNB1L, RPL7L1, PIEZO2, ATP5PD, B3GNT9, RIMBP3B, MZT2A, SLC50A1, KLHDC10, CPLX2, ZNG1F, NPM1, KATNIP, PRKRIP1, JDP2, BAHCC1, ILK, MOSPD2, CYB5B, PMAIP1, FAM91A1, CYP2R1, RPL9,
RTN4, KAT5, MSX2, DNAJB6, DUSP8, COLEC11, GLE1, NOL11, MIR3656, SEPTIN7, SAMD14, ABHD3, LCA5L, ECHDC1, DTYMK, MIR4665, LOC729970, SHROOM4, CLEC18A, RPL23, ESR2, RALBP1, ENHO, NEK9, NUDT22,
PDP1, CNTNAP3, DET1, ALYREF, ROCK1P1, RNPS1, CD27, HNF1A, TOGARAM1, SIRT5, MTMR2, SEC13, NOL4, LMBRD2, FDPS, BAG4, FLJ36000, RYK, RAPGEF6, BAZ2B, NIPA1, MN1, CHAF1A, PLAGL1, METTL3,
KIRREL1, CCND2, MIR1288, FRK, NAA25, DHX38, SLC25A39, HMX3, GCC1, CDC7, PBX1, LRP5, COX17, ESPL1, FBXL18, ERBB2, BLMH, H3C7, CRYAB, SDCCAG8, PIK3CD-AS1, HERPUD1, SLC25A22, CMPK2, GNG4,
PC, SLC16A3, POMK, MIR4715, RTN2, ORC5, RASSF3, DNAJC1, CROT, OSTF1, DDRGK1, HPR, HSCB, ETHE1, CHORDC1, KLHL25, NEUROG1, GDPD2, EXOSC6, MAB21L1, RUNX3, GOLGA6L1, MAP1LC3B, GRAP, H3C15,
ATP8B1, KIF5B, PEX14, MIR3620, ITPK1-AS1, RUMY1, CARS1, CHGA, RNF32, PLCXD1, LRRK1, BRWD1, ELK3, ILF3, INO80B-WBP1, KCNT2, MICALL2, BROX, RPUSD2, NPTN, CDC25A, NCOA6, NXN, CLTB, MAPKAPK5,
FOXG1, C5orf24, SENP5, NFKBIB, HSPB9, SMARCAD1, FARP1, CHGB, HCCS, SLC6A19, FGFBP1, MAP3K3, INTS15, PXT1, DECR1, PIR, NDUFV2, KCNAB3, HPS5, SMARCC2, AGAP11, SCYL3, F2R, DDX31, NMRK1,
SEMA6B, CLEC7A, HNRNPDL, LIAT1, NKX6-1, RMC1, GPHRA, RASA3, JAK1, CDR2L, KANK3, RAD17, CHMP4B, LOH12CR2, ADAMTS12, GLUL, NDUFA13, C20orf144, NRBF2, CSF2RB, PRPF40A, ADORA2B, PHF6, GNPDA2, C2CD2L,
CTDP1, MIR4710, SDSL, CNN3, PRSS8, HTRA2, DDHD1, ELF1, PLPP1, MIR938, GRAMD1C, ROMO1, NKX2-5, CBX1, DYNLT3, IL12RB1, PKD1, SLC25A17, INTS4, SNHG28, ID2, LOC100133091, MUC2, MAPK11, GEMIN8,
CORO7-PAM16, NMRAL1, IFNAR1, ADAMTS4, CELSR2, ATOH7, KIAA1958, CRAT, PDCL, LTAP1, ERH, DDX18, EFNB2, RAD51AP2, RNF19B, MIR3142, APBA1, LOC284632, LGALS1, MPLKIP, MLLT6, OSBPL11, FRMD5, MAP9, SMARCD2,
CD151, CLTC, PNPLA4, FGFR2, CCR7, PFDN4, PSMA3, PRMT5, GABPA, FIZ1, SAMD9L, DPYSL2, OR6C3, PSMB7, LINC00242, RPL21P28, CSHL1, LINC00525, FAM138F, MIR4437, SCAF11, CBLN3, CDC5L, CMTM3, PPIAL4D,
EEF2KMT, EPS15L1, RPS6KL1, GFPT2, POLR3B, GJA1, ARSB, IQCH, CCDC82, NCAPH2, NPAT, FABP1, GBP6, DEPDC5, PGK1, MRPL15, LMTK3, CCDC107, KRT80, FAM66C, DPP8, ERP44, EDF1, RNF8, SLEAR,
PSCA, P2RX6, PDE6C, H2AC8, MYCBP2, CREB3L1, NAGPA, TMT1B, GAP43, ACSM3, PUS7, ARB2BP, LRRC34, PPM1L, CACNA1H, DNAJC30, LOC100134368, ISG15, POLR3C, H2AB1, CRLF2, PRRT2, PRH1-PRR4, RAVER1, CKAP5,
HCG18, PDIA3, KDM5D, FLT3LG, CCM2, LOC100507351, ACBD6, DNAJC14, FGF8, ACER3, ADORA2A, LZTFL1, CLEC11A, EIF4G1, FLVCR1, CCDC184, CUTC, DTX3, MAPKAP1, SARDH, FAM185A, LOC440028, ANXA8, DOK1, NCKAP5L,
CBLL1, HMCES, CBY1, LINC00526, SIX4, ACY3, ASGR1, SLC43A2, HLTF, FABP5, CHM, HMGXB4, BOLA3, NBPF7P, ALOXE3, FASTKD2, MIR933, DPAGT1, MAPRE3, LINC00235, LMX1B, MRPL23, ALDH1L2, NINL, SEMA4G,
DYNC2LI1, MELTF-AS1, MIR3202-1, ISLR2, RASAL2, RNASET2, CEP126, DUX4, FERMT1, FAN1, KYNU, HNRNPLL, FRS3, SLF2, LINC00115, LPCAT4, NRXN3, INO80D, H2AC18, NEGR1, PML, MZT2B, ERCC6L2-AS1, HGSNAT, PDP2,
NEIL3, MEIG1, PTOV1, DENND6B, MTX2, PIF1, SETDB2, RAP1A, PCSK2, PTTG2, FKBP3, PEG10, RIMBP3, NKAPP1, AQP7P3, LOC284023, LOC100630918, PAK4, CA2, MBOAT2, ACSM2A, EIF2B3, MIR212, KCTD5, RPN1,
MPST, PRDM11, IKBKE, DPH2, MOSPD3, SEMA5B, DCLRE1A, LATS2, SIX3, BORCS5, MRPS12, FAM86FP, MED12L, SETD6, PROB1, NUSAP1, THAP12, CARF, PPP2R5C, RCN1, MRPL30, SLX1B-SULT1A4, MYADM, ACBD3, MIR762,
RASSF10, MALL, MRPS15, MED17, RP1L1, NEK8, NUP43, SLC7A9, CAPZA1, SDHB, DNAI7, PKIB, SIPA1L3, GUSBP3, B9D1, MTIF2, PMS2P2, GATAD1, DENND2D, RPL18, KIF2C, MSL2, FLJ43681, KCTD15, MARK2,
CDCA7L, IGSF1, SAFB, PPP2R3A, FSCN1, MIR320B2, BAX, LOC644172, SEC11C, SH3D19, CTNNA1, LOC100288911, FOXH1, DPF1, NOP14, MBLAC1, AMPD2, APRT, DST, HSF1, DONSON, PARG, MIR3202-2, MIR320C1, RAB5B,
ARL14, CIROZ, PIGA, GNA12, RAB3D, FGA, SEMA4F, GATA6, PVT1, RORB, HDDC3, SLC30A5, CDKL5, SEPTIN6, NMNAT1, ATP5PF, RRN3, FGD6, POLR3H, C7orf25, RGPD5, ABAT, FXYD2, CD274, MIR589,
SLC44A1, MIXL1, MKLN1, FCER2, PRKCG, LYN, MIR345, ENTPD2, CAMK1, CCNB1, DNAJA2, ERG28, GPAT3, CEP104, CEBPD, CBX2, FBXO43, IL10RB, KREMEN2, GGTLC2, POC1B-GALNT4, LRRC47, KIF1B, SMARCD1, PPP2R1B,
ROBO1, SAV1, MIR141, ACTA2, NUDCD1, POLE4, QTGAL, RAB25, PLAAT3, FHIT, NBPF1, CENPH, PROSER3, EXPH5, SEC23IP, PPP1R9B, IER3, MPHOSPH8, IDNK, NEDD4, MXD4, NUDT19, PASK, CARD8-AS1, NGRN,
PA2G4, LOC645434, CAPN5, IPO4, FOXK2, NAT8, DOP1A, OARD1, OR7G3, RIN3, KLF3, REPS1, RASA2, IGFBP6, MIR3124, GPT2, BDNF-AS, ANKLE2, APH1A, RPS11, SEC23A, ADNP2, CPT1A, HOXB3, MSANTD2,
PAXX, RPS19, ASIC2, MAP3K14, CCDC169, JADE2, POTEF, NFYC, LOC389247, RAB11FIP5, METAP1, PTPRH, PRRC1, AGR2, P2RX1, HIBADH, LLGL2, IL11, MIR26B, PIH1D2, FAM78B, EFCAB12, PSG9, LOC391322, PM20D2,
MIR4707, HOXC13, ECD, RPF1, DNASE2, MPV17L2, EPN1, AMT, MEIS3, PIBF1, ATP6V0E1, MIR30C1, GMIP, RNF19A, GAS2L3, MTCH1, EIF3K, EPHA5, LOC284648, APBB2, PLCD3, RGL1, MLF2, CHRNA4, APOC1,
AEBP2, EIF3F, ACAD11, MRPL28, CCL4L1, HSP90AB3P, ATAD2B, PITPNA, SELENON, LOC100132352, CATSPERE, PPP2R5D, ATG14, RASSF5, CFAP263, POLR2D, INTS4P1, CENPBD1P, AASS, MIR7-3, PSMD8, SLC9A3-OT1, PAIP2B, PFKP, ANO3,
ARRB2, LOC93622, G6PC1, LOC284080, MTMR4, PGRMC2, P2RY11, PEX11G, PCSK4, RAB20, FAHD2A, MIR3689F, POLR3E, RNF4, MTOR, RPS10, MIR4492, RNF11, MRM3, FLJ12825, SACK1E, FRA10AC1, GLCE, PHF23, NFXL1,
MIR3180-5, IDH3G, CCDC60, NLRX1, BAG5, CEP164, HSPA6, PPP1R15B, HCG11, SFT2D3, COPS7B, GGA2, DEDD2, ARVCF, H1-10, CASKIN2, RND2, PPIC, CKS1B, GMFG, PIH1D1, CYBA, DCTN4, NLRC3, ICE1,
PLEKHA8, GPR32, MYBPC2, CRX, PDK1, PLXND1, RPS16, NRF1, BEST4, FCHO1, MIR423, B4GALT7, DMTN, PCSK9, LOC388242, ABITRAM
